GPR55 (Homo sapiens): relations recorded in MSigDB transcription factor motif sets

GPR55 has its expression controlled by ESRRA; JUN; SF1; STAT1; STAT2.